# CDK18 (cyclin dependent kinase 18)

Organism: Homo sapiens
Source: KEA3, PhosD.All library
Content: substrates predicted by PhosD

Predicted substrates (75):
- CDK18 (cyclin dependent kinase 18)
- TRIB3 (tribbles pseudokinase 3)
- CDK8 (cyclin dependent kinase 8)
- SMAD5 (SMAD family member 5)
- WNK1 (WNK lysine deficient protein kinase 1)
- AKT2 (AKT serine/threonine kinase 2)
- TRIP6 (thyroid hormone receptor interactor 6)
- LCK (LCK proto-oncogene, Src family tyrosine kinase)
- ARHGEF7 (Rho guanine nucleotide exchange factor 7)
- LATS1 (large tumor suppressor kinase 1)
- SMAD1 (SMAD family member 1)
- DYRK1A (dual specificity tyrosine phosphorylation regulated kinase 1A)
- GRK5 (G protein-coupled receptor kinase 5)
- CDK9 (cyclin dependent kinase 9)
- ISL1 (ISL LIM homeobox 1)
- SMAD3 (SMAD family member 3)
- ARHGEF6 (Rac/Cdc42 guanine nucleotide exchange factor 6)
- NEBL (nebulette)
- TRIP10 (thyroid hormone receptor interactor 10)
- ASAP1 (ArfGAP with SH3 domain, ankyrin repeat and PH domain 1)
- AXIN1 (axin 1)
- LYN (LYN proto-oncogene, Src family tyrosine kinase)
- AKT1 (AKT serine/threonine kinase 1)
- IRF7 (interferon regulatory factor 7)
- MAPK1 (mitogen-activated protein kinase 1)
- PRKACA (protein kinase cAMP-activated catalytic subunit alpha)
- SRPK1 (SRSF protein kinase 1)
- STK38 (serine/threonine kinase 38)
- MAP4K4 (mitogen-activated protein kinase kinase kinase kinase 4)
- DOCK4 (dedicator of cytokinesis 4)
- WEE1 (WEE1 G2 checkpoint kinase)
- PRKDC (protein kinase, DNA-activated, catalytic subunit)
- ACVR1B (activin A receptor type 1B)
- CSNK1D (casein kinase 1 delta)
- NFIB (nuclear factor I B)
- ABL2 (ABL proto-oncogene 2, non-receptor tyrosine kinase)
- CDK4 (cyclin dependent kinase 4)
- NEDD9 (neural precursor cell expressed, developmentally down-regulated 9)
- CRK (CRK proto-oncogene, adaptor protein)
- AXIN2 (axin 2)
- NFIC (nuclear factor I C)
- FHL1 (four and a half LIM domains 1)
- HIPK2 (homeodomain interacting protein kinase 2)
- HIPK3 (homeodomain interacting protein kinase 3)
- VAV3 (vav guanine nucleotide exchange factor 3)
- MAPK14 (mitogen-activated protein kinase 14)
- TGFBR1 (transforming growth factor beta receptor 1)
- SMAD2 (SMAD family member 2)
- LASP1 (LIM and SH3 protein 1)
- MYH9 (myosin heavy chain 9)
- GRB2 (growth factor receptor bound protein 2)
- CDK5 (cyclin dependent kinase 5)
- FHL3 (four and a half LIM domains 3)
- CSNK1G2 (casein kinase 1 gamma 2)
- BCAR1 (BCAR1 scaffold protein, Cas family member)
- CDK2 (cyclin dependent kinase 2)
- CHUK (component of inhibitor of nuclear factor kappa B kinase complex)
- CDK11A (cyclin dependent kinase 11A)
- VAV1 (vav guanine nucleotide exchange factor 1)
- TES (testin LIM domain protein)
- SPTAN1 (spectrin alpha, non-erythrocytic 1)
- SBK1 (SH3 domain binding kinase 1)
- RIOK2 (RIO kinase 2)
- SMAD4 (SMAD family member 4)
- GSK3B (glycogen synthase kinase 3 beta)
- MAPK8 (mitogen-activated protein kinase 8)
- CAMK2G (calcium/calmodulin dependent protein kinase II gamma)
- TGFBR2 (transforming growth factor beta receptor 2)
- PIK3CA (phosphatidylinositol-4,5-bisphosphate 3-kinase catalytic subunit alpha)
- FHL2 (four and a half LIM domains 2)
- MAP3K7 (mitogen-activated protein kinase kinase kinase 7)
- MAPK9 (mitogen-activated protein kinase 9)
- TGFB1I1 (transforming growth factor beta 1 induced transcript 1)
- SRC (SRC proto-oncogene, non-receptor tyrosine kinase)
- VAV2 (vav guanine nucleotide exchange factor 2)
